Organism: Arabidopsis thaliana
Source: AGRIS AtRegNet (part 1 of 2)

DAP-seq targets, PMID 27203113 (3936):
WDR5a, AT2G28780, MIZ1, AT5G19340, PHT1;7, AT2G33793, EIF4G, RLP34, PDLP4, AT2G12000, SADHU1-2, GH9B13, GATA9, AT2G05550, SAG21, AT5G19090, AT1G30795, MYB73, AT2G40050, AT1G21475, AT5G61880, GSK1, AT4G13710, ARF10, AT4G38552,
PDCB5, AT1G17970, MIR868, ECB2, SIP1, AT5G65615, AT1G75000, FRI, MBD11, AT2G21290, HVA22E, AT3G33575, SRO2, AT2G41225, PAO3, AT1G49900, HEN2, AT3G27130, TET13, NHX5, AT3G25270, AT3G21290, AT1G20290, ATPMEPCRB, AT5G35605,
AT3G23460, STP11, AT3G06150, AT2G36470, AT1G30720, DIC3, UBC25, AT3G07080, LCR85, AT1G08800, KEA2, CYP81F3, AT1G67328, RP1, AT2G40420, NEF1, YSL7, AT2G23945, AT2G29970, LTI65, CYP707A4, NFD6, TIFY8, FBH2, RBL12,
CIPK5, AT3G18190, AT5G19290, AT1G34590, AT1G59780, AT5G49180, AT5G67540, AT5G21960, AT1G72210, UMAMIT45, AT5G21280, AT5G07360, AT3G52960, AT4G21820, AT3G42660, AT2G44410, AT3G29774, AT3G11964, GT18, NRAMP1, RABA2D, FUC95A, PIF4, AT2G30560, AT3G55720,
AT3G17100, WAVH1, CYP86A2, TCP4, AT5G62930, CLE8, AT4G05150, ADT6, AT5G04310, AT1G10850, AT3G03440, AT1G34640, AT4G31180, ASN1, PSD3, SOS5, SMT3, MEE32, AT1G32172, AT3G47830, AT2G11370, AT1G23000, AT4G21700, AT3G52605, AT3G22040,
AT1G71280, HMT-1, AT1G68710, PHYD, AT2G16510, RLP57, NADP-ME4, AT3G13226, LHCB4.3, WRKY70, AT1G14650, AT4G39550, AT5G05020, CRK29, NHL2, AT2G20350, AT2G20590, AT5G53380, AT1G56520, AT3G07310, NdhT, AT5G67020, PUB9, AT1G54660, KUP5,
AT2G45135, AT1G75530, AAP8, DRS1, IPT4, PC1, AT4G31430, AT5G53800, mtACP3, HSF1, AT2G33140, AT1G19560, AT5G57535, AT1G80610, EC1.5, AT1G03220, AT4G16267, GLK2, AT1G22540, CYP94B1, AT2G34740, AT5G28750, AT3G33530, CYP81D4, CML37,
PP2CG1, ACI1, AT2G31945, PLAT1, PERK13, AT5G24710, LSU3, EXO70B2, AT5G02480, DRT100, AT1G50450, AT1G66920, AT1G73885, AT5G14011, AT3G03341, COBL8, AT5G55180, AT5G11840, ZFP5, IQD13, JAL34, AT3G21215, AT5G03837, AT3G22440, GATA3,
PnsL2, AT1G77790, SLD2, SAP7, AT5G43870, AT4G34960, AT5G40310, AT3G26700, AT5G19095, AT5G60840, AT3G54630, OWL1, AT4G08330, AT1G78810, TH1, AT1G67000, AT5G03380, UGT87A2, HSL2, AT1G02810, AT5G02530, TAAC, AT1G07728, EME1B, AT1G09750,
U11/U12-31K, HB32, LOX5, AT5G35930, AT5G44090, AT5G65660, AT1G75360, AT3G10760, AT5G09976, CYP38, AT4G00840, AT4G02940, AT3G44830, AT4G02100, SHR, AT-IE, AT1G69480, PTAC9, AT5G14110, AT2G45620, VND7, AT3G02065, AT1G48870, AT1G72530, AT1G30740,
NRT1.1, RIC7, AT1G03365, AT1G77122, AT1G78820, AT1G67025, MYB25, AT4G10650, NIMIN1, AT3G13965, ASL15, AT2G03240, CYP81G1, AT3G60110, AT1G31450, AT1G05291, AT5G60680, AT5G15870, AT1G72855, AT3G62620, SK13, EXPA11, AT4G09160, DCI1, AT4G18940,
AT1G15250, AT2G48160, PP2A-2, AT1G05270, AT5G60710, AT3G01490, AT2G44820, AT5G23110, AT3G43520, SIM, LAC10, AT4G07825, AT1G20490, DCF, COAD, GIL1, HA2, MEE62, AT5G50150, SRP3, AT2G22760, HAG1, HKL1, AT1G70581, AT5G09430,
AT3G19310, AT1G76200, AT3G05570, ABCG31, AT5G09800, AT3G59630, AT3G20975, AT1G62970, AKN2, PRMT10, AT1G63040, AT3G62710, MIR172a, NIA2, AT5G52030, HHP3, WRKY15, AT1G02620, ORC6, AT1G80950, PERK14, ATS2, AT2G36026, TCP8, TIF3B1,
AT4G02720, UGT73C7, HEC2, AT5G04420, AT3G21300, AT1G25550, HAM2, AGO4, AT3G05620, AT3G09540, AT1G14780, AT1G01320, AO, PRF3, AT1G36980, CASP1, AT1G52780, AT5G17700, AT5G16200, AT5G64420, AT3G01430, BAP1, AT5G62820, UCC3, SCL8,
TTL4, AT5G50500, AT5G41800, CKX2, ABF1, NCED5, AT2G28790, AT4G39790, MYB0, AT5G21020, HSFB3, GUN5, AT5G57080, MC2, AT2G21195, 5PTASE13, AT4G00905, AT4G36970, AT3G22970, BBX14, AT4G11450, AT1G23201, AT3G11250, MAKR3, AT3G59300,
HMG1, HAT3.1, AT1G01453, ckl12, AT1G09660, APY1, AT3G15180, AT2G30600, RGL1, AT5G57510, ARGOS, EPF2, ADK, AT4G32785, AT4G22720, AT4G17790, KCS2, EXL4, bZIP44, AT3G62360, AT3G60300, MURE, AT3G18800, AT3G53840, LBD38,
GH3.1, AT1G29730, TRM11, AT5G16040, AT4G33770, ZF2, EMB2219, AT2G46490, AT1G64530, PYL6, AT5G66940, IQD25, AT2G11890, OTP70, AT1G30282, ORC5, AT1G49100, APY2, AT5G10625, AT3G15200, AT2G40240, WRKY24, SCO1, AT1G09250, AT3G15260,
AT3G60270, AT5G26180, MAPKKK19, AGO1, AT2G17350, AT2G27950, NSP5, SCPL34, NRPD2B, AT5G57391, UXS1, NIP6;1, AT5G56310, AT1G31660, AT1G13820, AT1G21440, WRKY18, BGAL14, AT3G07250, AT2G48030, APEM9, AT4G17800, AT1G13670, PIN1AT, AT3G55690,
AT3G15534, AT1G56140, BEH1, AT1G03890, AT4G26542, AT5G23920, AT5G03590, UGT74B1, AT1G14686, SAP5, CIL, PCFS4, AT-HF, AT4G27250, AT2G02590, AT4G03150, AT1G62510, AT1G80140, PPD6, OPS, AT1G01910, AT5G58680, AT2G30320, PUM20, AT1G70220,
AT4G00390, AT5G45790, AT3G61950, ATPQ, AT1G66820, AT2G33410, AT3G21040, AT3G21970, ENODL6, FER1, AT5G59170, YUC1, MS5, DBP1, EXPA5, ORP4A, PIN4, IMD3, DFO, AGL62, ENODL19, THE1, AT3G25060, AT1G09190, WRKY35,
AT5G59770, RKP, AT1G27590, AT2G43540, EFE, PID, CXIP2, IMD2, AT1G33110, AT4G22250, AT5G16740, BBX10, AGP4, AT3G10720, AT1G20030, AT3G04600, AT5G38990, AT3G45256, AT1G25472, AT4G09830, UPL5, AT5G40970, AT1G15710, AT2G38090, AT3G28200,
AT5G61610, AT1G49580, AT5G47550, AT1G70620, AT4G39700, AT1G10280, AT1G10390, WRKY58, ARF21, MAP18, WOX7, AT2G17650, FER3, ABCF1, AT5G01170, AT3G21660, AFR, AT1G21327, AT1G72290, AT3G11580, NDL3, MEI1, AT3G27330, AT1G78995, AT1G67600,
AT5G41450, AT2G43120, ATS1, AT2G33000, AT1G80030, AT5G65590, AT5G49138, AT3G07540, IAMT1, AT3G13140, AT1G17640, AT1G11670, GAUT3, HEB1, NUDX25, LON3, AT1G44414, AT1G77095, WRKY54, AT2G31585, ADT4, SK6, XW6, AT3G63390, AT3G51870,
CWINV5, AT4G13330, AT5G23850, AT4G33380, UGT72E3, AT4G29590, E1 ALPHA, ABCG8, AT5G08240, PERK3, AT4G24610, AT1G79520, AT2G45315, AT3G50790, AT1G54280, RUS1, LOX3, AT1G15010, ECA2, SUVH3, HYR1, CIPK7, AT2G23118, CMPG2, AT3G03550,
GH9B6, CEJ1, CPNIFS, MUTE, SDP6, AT2G01010, AT5G23575, AT4G24050, AT2G33320, GDU1, DFB, SK20, CXE5, GSO2, AT5G40860, AT1G73570, AT1G29952, AT1G23660, RAPTOR1, AGP15, AT1G52700, MCM4, UGT78D3, DCL1, CPK16,
ABCG18, AT1G80540, AT1G25400, AT1G28395, AT1G61920, AT2G17110, WRKY55, AT4G00413, AT1G66610, AT4G04925, ECP63, SIGE, ATRER1C1, AT1G70880, RAD23C, MYB122, PIFI, ROC5, TOM2B, PUB25, ATE1, AT1G55205, RALFL22, BCDH BETA1, AT2G30300,
EMB3135, AT4G28420, AT3G17460, AT3G19440, PE11, EMB3131, UNE17, PLDBETA2, HD1, AT5G16860, AT3G10080, ZKT, AT5G44000, AT1G06880, AT4G15980, MIR172b, ALB3, AT2G28080, AT1G67460, AT1G44890, AT5G63930, AT1G78410, AT2G13363, AT5G41612, AT3G01750,
AT3G58630, AT5G46595, RFC3, AT3G28270, AT2G27290, AT4G03115, RGL3, EBP, AT3G56880, HSD5, cpHsc70-1, AT4G27240, CSP3, AT5G08200, AT4G01460, AT5G13760, AT3G09440, GATA15, WOX14, AT5G55050, AT4G36988, PMEPCRA, CYP715A1, AT1G11655, AT3G25430,
AT5G67510, PUM14, AT3G21380, AT5G52050, HAI2, AT5G14370, MYB111, PCS1, AT3G59980, AT1G26940, ABCC7, AT4G30370, SPP, AT1G74790, AT3G20390, DAA1, AT2G19120, AT1G26450, AT1G13609, AT2G20760, AT1G17665, AT1G51430, AT2G19060, AT4G39720, NHL3,
NF-YC6, NANA, AT5G04010, CLE41, PIN1, COX10, IM, AT3G60690, RTFL15, AT1G14345, AT3G33058, AT5G24318, AT3G16510, AT5G66560, MAMI, AT5G65100, AT4G21065, AT2G36200, AT2G28920, AT4G25830, AT5G35660, FIS1B, HAT22, AT3G26130, AT4G29650,
PAD3, PYL10, AT5G28040, EMB2654, HB23, AT3G52480, CYP81D5, GAE5, ANL2, IBH1, AT3G12260, UCP5, AT4G34480, LARP1c, PLSP1, PLC1, AT5G63000, AT5G19570, AT1G73810, AT1G75335, AT5G01225, MES5, KTF1, RPL4, AT5G12010,
PAD2, AT1G75960, LARP6a, TMN1, OVA5, HIT3, AT3G01472, AT1G04778, IMK2, AT2G15420, BAG1, AT4G20390, AT1G52200, AT3G06570, AT2G18820, GATL6, AT3G18235, SYN1, AT5G22620, GLDP2, SRC2, OPT5, AT1G55280, AT2G22270, AT1G58235,
PXY, AT4G01650, AT1G68110, AT3G63380, AT3G48960, AGT2, PMSR4, EXPA14, AT5G01980, AT2G40020, ABR1, AT3G60897, LRL1, AT5G51770, AT4G31250, AT1G49520, UBC10, AT3G02030, AT3G02650, WRKY6, AT3G57380, PYL7, ICU2, AT1G15165, CIPK18,
AT1G49980, FKBP15-2, AT3G01560, AT5G55210, EXL2, AT2G41990, AT5G27920, RBK1, AT5G54530, AT5G67000, SS3, AT5G60460, PTAC17, AT5G58490, AT5G65480, AT5G20740, ZIP3, AT2G42770, AT3G61810, AK-LYS1, AT1G09176, AT4G29780, AT1G28530, AT1G65070, AT1G77810,
AT3G27884, XND1, CHX20, AT2G24560, AOC1, AT1G63240, AlaAT1, AT3G07230, AT3G10470, AT3G58020, GAMT1, SUC6, AT1G54200, ERF8, AT5G12340, AT5G39020, PRE1, AT1G18280, PCK1, AT5G32470, NOF1, AT4G39955, AT2G37880, AT1G14470, APA1,
AT1G29195, LUL4, CUC2, GulLO3, PAA2, PGDH, ASHR2, PAP2, AT1G64590, AT2G17860, ERF-1, CAT7, CKS, AT2G40130, AT4G05523, AT5G49280, AT5G41380, HIT1, AT1G02070, PNC1, AT1G57770, PDV1, AT1G21695, ASA1, AT1G21140,
AT5G53895, AT5G55460, CKX3, AT3G23940, NRPA1, GRP2B, AT5G50000, PRS3, AT5G11940, AT3G09430, QC, AT3G04350, AT1G67890, AT3G04640, MIR867, TAF12, BIO1, EDR2, AT2G37400, TIM50, AT3G13175, AT4G34215, CYP94D2, AT1G48570, AT2G17880,
AT3G50800, AT3G22492, AT2G11015, MIR169i, AT5G44260, AT3G25030, HAM3, PBRP, ARA12, AT1G62863, AT2G33250, AT1G15230, AT5G44350, AT3G13760, WAG1, AT3G60780, AT1G15840, AT5G66860, AT2G41640, MBF1A, BXL2, AT4G24760, ARP6, AT3G19895, PD1,
TRX-M4, AT5G25800, ELF7, FOLK, AT1G03440, AT5G37445, AT4G22360, UGT73B3, AT2G45630, GSO1, AT3G44150, AT4G11745, AT4G38760, ERF12, CYP77A4, AT5G31804, AT5G56880, AT1G31310, SGT1B, GAMMA-H2AX, AT2G20390, AT5G01710, AT3G26950, FEZ, TTA1,
AK-HSDH II, GBF4, SAUR21, AT3G17130, GTF2H2, ARF1, LPA3, AT5G27845, AT1G31730, SLOMO, PRA1.B1, AT1G30880, AT5G61412, AT1G27880, AT4G14980, LCD1, AT5G19172, AT4G38790, AT4G03460, AT5G06380, AT5G39430, AT3G08640, LCR25, AT5G49530, AT4G25835,
BSL2, NIP7;1, AT4G23870, AT2G07811, AT1G31780, AT3G61820, AT1G22610, AT1G03730, AT1G75230, AGP25, AT2G05000, AT5G26010, AT2G33550, AT3G08630, ATR1, GAUT2, AT4G22066, SDP1-LIKE, PHT4;2, AT1G27050, AT1G19650, AT1G67570, AT1G22350, AT5G12060, GolS10,
AT3G51560, AT2G22335, AT5G24230, AT4G03965, AT5G54400, AGO2, AT3G29300, AT5G38550, SKS1, AACT1, CSLE1, SP1L4, AT5G66658, CLPR4, CYCD5;1, AT3G51660, AT5G53270, AT3G60320, AT4G14190, AT1G55760, AT5G25070, RH39, AT1G48200, STN8, NPC5,
AT4G24320, EXLA2, AT2G05810, AT2G46940, ASA2, AT3G14172, AT5G62580, PEX5, AT3G52610, CLE40, AT5G66270, AT1G17680, AT3G52440, AT2G34585, AT1G32190, AT3G46570, IND, AFP2, NHD1, AT5G64541, AT1G76878, FRS5, DAU2, AT1G75610, AT1G68238,
AT1G23590, BAP2, PSAT1, AT3G58430, RPA2, AT1G20740, AT2G47560, AT4G10950, AT1G21590, AT4G19390, AT2G44578, CBF1, AT2G04090, AT1G03022, MYB49, AT5G14910, RPSAb, AT4G01040, AT1G30280, AT2G25570, EXPA15, AT3G08880, GSL05, WRKY60, CID11,
DDF1, AT2G39520, AT1G52750, AHL1, CYP84A4, LAX1, AT3G44140, NTH2, AT3G13840, AT4G21580, FLS1, HOG1, LARP6c, AAE5, AT1G24040, AT2G18480, AT5G13100, AT5G63380, NQR, AT1G70750, AT2G23390, HB16, AT5G45200, AT2G19660, OFP13,
AT4G24231, AT3G51120, AT1G78265, AT5G04050, AT5G41760, AT4G23103, AT4G17540, AT3G09180, AT3G11640, AT4G21437, G1, BPG2, AT5G54630, ABCG37, AT4G08657, BSK1, AT5G10580, UGT84B1, AT1G64850, AT4G32860, WTF9, WRKY27, AT5G17040, LTA2, AT4G36660,
GRX480, AT2G23100, AT3G50030, NDL2, AT1G25510, RUP2, AT1G75050, IQD5, AT5G27510, DHAR3, AT3G63090, SK18, AT1G74060, CBL10, NPR1, CDC48C, FUT12, AT1G48080, APC8, BRH1, AT5G38460, RABA1g, AT2G47680, AT3G14075, AT3G02760,
CLPP3, CLPB3, LIG1, SETH6, AT1G47610, HAI1, AT1G69590, AT5G02140, AT5G38197, AT4G34265, AT3G18230, HXK2, PRP4, AT3G19030, AT3G18145, WRKY26, AT1G10020, GPAT6, DHDPS1, AT5G66558, AT3G27540, TRM4, ABCB7, AOX1A, AT5G36210,
WAVH2, AT1G04320, LIL3:1, AT3G52957, AT3G29644, AT4G14720, SKIP3, ATPMEPCRC, AT5G03930, B73, AT5G03345, GRF9, AT1G27210, AT1G44780, AT5G08520, AT1G30845, DOF2, MRPL11, AT5G19025, LBD18, iqd8, AT2G26135, AT1G29030, AT3G26147, TPS03,
AT5G50780, AT1G24480, GL22, RBE, AT1G12320, PIL5, PDX2, UMAMIT35, AT1G69030, AT3G14060, FH6, AT5G38370, AT5G04880, AT4G33985, AT3G57990, AT1G70120, RIP1, AT4G14240, MSS1, AT1G53785, AT5G24430, AT1G65030, AT4G20820, SADHU1-1, AT5G21105,
AT1G70570, AT3G10510, mtLPD2, AT4G18450, MIR157c, CLE17, AT2G20950, AT4G35730, AT4G29580, AT5G55507, AT5G10060, KDTA, AT5G24155, AT4G39404, ECI1, AT2G41905, AT1G29760, RAPTOR2, AT1G57720, ATL5, AT3G30380, AT5G49560, MTM2, AT1G32920, AT1G65760,
AT1G64560, AT4G26830, AT2G31590, AT2G25310, ADS1, ANT1, AT2G27130, QWRF9, LACS4, PSAD-2, AT3G06770, AT3G52105, AT3G62200, IPT5, AT5G65490, AT5G62650, CUE1, AT1G67340, Cand7, ABF3, PLC8, FOLT1, AT5G57410, EMB1865, GH9B18,
AT3G54200, AT3G16280, GDPD4, AT2G44130, AT1G55930, OFP1, FRO3, AT3G52470, TPPG, SRO3, ZFP6, AT5G03858, AT4G10150, AT2G38330, AT5G06210, AT1G03830, CRF4, COR27, RGA1, AT5G52530, AT5G24170, AT2G16710, AT3G24760, AT2G35390, AT5G14540,
P5CS1, CLH1, AT1G29090, CID12, ATLP-1, GATL3, PUB24, AT5G17560, ACA10, ILP1, AT5G54100, AT4G16140, AT1G07280, AT1G72240, CCB3, PAP26, LSH5, WAT1, AT5G04000, AT3G52500, AT5G49920, NOA1, GH9B1, AT2G38100, COPT3,
OFP15, AT5G10410, AT5G28300, WES1, BGLU46, Hop2, AT5G07800, BBX19, ADC2, AT3G52527, AT2G37840, KRP6, AT5G50350, AT4G35610, AT3G61185, LHT1, AT2G35945, AT4G37900, AT5G67290, YDA, AT2G06822, AT4G28350, AT2G39410, AT2G20470, AGP11,
CYP71A14, AT1G64380, AT5G03140, CRF9, ARP, CLS, AT3G61670, PEP, AT1G70420, AT4G28430, AT1G77855, AT2G37820, AT2G21385, AT4G16380, SGR5, FLA17, NVL, AT3G57210, emb1796, AT4G15000, AT2G41810, AT1G11480, AT3G49950, JRG21, ABCG22,
ALPHA DOX2, AT2G30620, NSP2, AT3G53380, AT5G59690, AT1G60010, AT3G45810, MSL5, AT5G08420, AT1G65230, AT2G30960, STIPL1, AT1G32360, AT5G66370, AT5G46390, LYK5, AT3G15040, AT5G19370, AT5G52420, AT1G49990, AT1G27040, GIK, AT1G52910, AT3G23170, AT2G41380,
AT5G65370, AT5G01175, MYB9, HP6, AT5G24500, CYP71A24, AT1G35890, AT4G19190, TIM23-1, AT2G13590, AT3G08870, NPC1, CSLD6, AT2G45750, ERF1, AT3G16350, AT5G04250, CYCB1;3, AT2G36360, AT1G74780, MBD8, AT4G10030, UNE18, AT5G47050, SPDS3,
AT2G16050, QRT1, PME1, AT2G22690, EMB1923, emb2171, AT1G11340, AT5G35970, AT1G47310, AT1G20310, AT5G02970, AT3G44610, AT3G21010, AT1G28630, CHX9, AT2G44195, AT1G69900, AT1G19020, AT1G32570, AT5G66840, TBL45, AT5G60700, AT3G55840, AT5G61865, AT2G47360,
AT2G26455, AT4G09810, AT3G59850, AT3G49370, BST1, AT1G64490, AT5G41690, AT3G59052, AT5G23400, AT5G04700, AT5G66740, AT2G05040, AT1G30130, AT3G11450, AT4G11870, AT3G25610, AT2G36320, AT1G29570, AT3G60966, SDH2-1, RAP2.4, AT4G36180, ABCG40, AT3G62140, AT1G05577,
IBR5, AT1G67792, AT3G19520, Y14, KNAT3, AT2G37140, PDC3, AT5G18800, AT3G17720, CSR1, AT1G16870, emb2458, NAGS2, PGM, NF-YA7, OHP, AT2G37035, APG1, AT1G67035, AT2G33847, AT1G02660, TET15, LBD10, ATCHR12, AT1G62160,
EDA12, GEA6, LBD11, APRR2, WRKY29, AT5G23170, AT5G06700, AT1G48840, AT4G25770, ABCA8, AT1G28020, LGO, PGGT-I, AT3G14431, AT4G17453, AT5G61490, AT1G77310, PDE320, AT1G16515, MAP65-8, AT2G05580, AT3G20557, AT3G19200, UGT85A7, AT4G38660,
KCS1, RTFL8, G-TMT, AT4G12450, AT2G44860, AT1G47900, SERAT2;1, AT1G22460, AT3G13820, AT1G06840, AT5G10700, AT2G43140, AT2G34970, AT1G72270, AHL19, AT1G79915, CYP77B1, MYB79, LAC1, CRU2, AT3G53730, AT2G40765, AT3G09580, CSDP1, AT2G21380,
PyrD, AT4G29640, AT1G16550, AT1G75640, AT5G04480, PSI-P, NFU4, PP2-B1, AT5G58400, AT2G35540, AT5G18540, GAMMA-TIP, TCP14, AT1G76360, LEC2, AT4G00305, AT1G53610, PPCK2, AT3G28720, AT1G74330, BEN1, AT3G03000, AT1G12250, PYRB, AT1G19110,
ERL1, AT1G51405, GTE2, AT3G27416, ACD1, AT1G10350, CYP78A9, AT4G10490, AT5G01010, AT1G77530, PERK8, HCEF1, AT5G20060, AT4G30390, AT3G42860, AT1G11220, AT1G01770, IGMT1, ATPD, JLO, AT5G44540, HB-7, AT3G22100, BOP2, AT3G08030,
AT3G04010, AT1G21050, AT3G02100, AT1G48090, SRS, AT3G01730, IDL5, TET2, AT1G18830, EXPA9, NCED4, CEP2, AT2G35260, STP12, AT5G27860, AT4G10750, AT5G55600, ABCC14, AT2G46915, ATL63, AT1G75900, AT1G21010, AT3G04140, AT1G27090, RHA3B,
AT3G50650, PSBP-2, AT2G35640, AT1G51580, AT2G42150, AT3G30715, ERF104, AT1G20370, EXL3, AT3G43230, VPS35C, AT3G26805, AT1G71140, AT1G29951, INT4, AT4G33970, FD, AT5G61560, AT4G24110, BLH4, IDD1, TCH3, LBD37, AT1G06002, AT1G48960,
AT1G80850, AT5G52660, AT3G03160, BTS, CCR1, DOF4.7, AT4G31890, BG3, LPA1, AT1G30757, ATB' ALPHA, MLO12, ADNT1, AT3G47030, AT5G07590, AT3G16330, AT3G26610, AT4G34910, AT3G20978, AT2G37000, AT1G76270, AT5G46020, AT5G47090, AT5G58520, BEL1,
NAS1, NUDX19, AT3G27220, AtS40-3, AT1G28390, AT1G04590, AT3G55420, AT5G19170, AT5G16890, RSR4, AT3G47010, AT4G29030, NCED3, AT1G52140, CP33, AT3G02420, TLP-3, MIF2, AT2G34510, AT2G24395, AT4G28811, AT1G62250, AT5G18350, PTP1, GP ALPHA 1,
AT3G58193, PR5, AT1G02460, UDG4, AT3G24506, TIP5;1, AT1G73320, HBP5, AT1G18910, AT2G28600, NCED2, AT2G42720, RHA3A, AT1G23530, AT4G36808, NRT2.4, AT1G19170, CLC2, RABA5b, PCR1, BOP1, AT5G67411, PRF5, NAC2, PCNA1,
HISN6B, AT4G22240, PLDP2, AT3G06310, AT3G09000, AT1G64180, AT3G59570, AT5G26330, AT4G22860, Phox4, PERK9, AT5G11416, AT5G64710, AT1G65710, PUP4, AT3G18930, AT4G18670, GH9B9, IQD18, AT5G51920, AT4G06700, MGL, AT1G43900, AT3G09320, ENODL17,
AT2G27830, AT1G55000, AT2G04680, AT1G01810, AT3G31068, AT2G25560, AT2G37110, eIFiso4G2, AT4G29960, AT1G57790, AT3G25590, AT3G54270, P4H2, AT2G46320, ARO4, AT5G65920, LRX2, AT1G32740, AT3G24250, CSN6A, OPCL1, AT3G26590, AT1G51650, AT3G27290, AT1G62050,
AT1G17160, BCA4, AT1G76720, AT5G61660, AT1G27930, AT5G63080, IRX15-L, SEF, TMM, MGT4, AT1G75590, SIR, AT1G11540, BLH2, AT5G50460, AT1G49650, PHYB, AT3G10350, AT5G39785, PG2, AT1G72460, NAP7, AT5G06220, AT1G30800, PP2-B11,
AT4G29310, AT4G23930, AT1G20570, AT2G18900, AT4G24600, AT1G76250, AT5G01595, AT2G13422, AT2G16520, AT1G01540, AT2G40450, AT4G19830, AT1G52840, emb2737, AT2G41770, AT4G26670, RBOH F, AT5G26730, DEAR2, AT5G01790, AT2G41451, AT4G25890, AT2G33440, AT2G18340, LFR,
AT5G41770, EXO70D3, BSL1, AT1G45211, AT3G41761, 4CL1, AT3G27270, EMB3143, PAD4, TOM40, AT4G37570, ERF11, AT1G13610, AT2G04042, AT4G18815, VAT1, PEX7, OLEO3, AT1G52087, RFO1, pEARLI4, PTAC3, AT3G30750, MSL6, RHS17,
CRK38, AT3G01800, AT4G07496, PYD4, AT5G40450, AT5G45973, PDX1.2, AT3G20730, MTO1, GRP2, ACDO1, OFP12, AT2G23060, AT3G19120, CLE12, AT1G19140, CKX7, AT3G09690, GPT1, AT2G27080, AT5G35525, MRN1, AT1G53163, AT5G60800, AT2G35040,
AT5G58210, HB25, AT4G13370, AT4G15240, AT3G63020, ATL2, PHT3;1, IAA16, AT1G56210, PAA1, AT5G09240, AT4G27350, AT1G11230, AT3G07910, AT1G19210, AT1G06380, AT3G09030, AT5G67430, AT3G48800, AT4G36750, CYP76G1, AT1G33510, AT3G58250, AT4G11655, AT1G01570,
AT2G23540, AT1G10000, AT2G20230, SRO4, AT1G22030, PIP1;4, AT2G05812, AT1G42480, GONST2, AT5G56747, AT1G70380, BBX28, PDS1, AT1G73560, AT1G71710, NPGR1, AT1G77200, AT3G58165, AT1G49370, AT3G52520, AT3G57500, CORI3, NTM1, AT4G17590, AT5G02850,
AT3G47380, NAGK, EGY3, EDL1, SUC5, AT5G49840, TAF15b, AUX1, ABCI20, AT2G28810, BCAT3, PAL1, AT4G20920, OBP4, AT5G18590, AT5G54300, AT5G54030, MTR4, AT2G39975, AT1G54120, PIP2A, AT4G28330, AT4G29250, CYP78A6, AT3G05910

Transcription factor: RRTF1 (AT4G34410)
